Compounds and their targets, Probes & Drugs
Organism: Homo sapiens

PD235472: CDK4 (biochemical pActivity 7.75); CDK6 (covalent; biochemical pActivity 7.89)
PD134506: CDK4 (biochemical pActivity 7.92); CDK1 (biochemical pActivity 5.78)
Pyrrolo[2,3-d]pyrimidine derivative 9: CDK4 (biochemical pActivity 8.1)
Pyrrolo[2,3-d]pyrimidine derivative 10: CDK4 (biochemical pActivity 8.52)
AMG925: CDK4 (biochemical pActivity 8.62); FLT3 (biochemical pActivity 8.82)
CDK4/6-IN-15: CDK4 (biochemical pActivity 8.7); CDK6 (biochemical pActivity 6.55)
PD234095: CDK4 (cellular pActivity 6.7); CDK6 (cellular pActivity 6.48)
BSJ-04-060: CDK4 (cellular pActivity 6.89); CDK6 (cellular pActivity 7.35)
ALV-07-037-01: CDK4 (cellular pActivity 6.91); CDK6 (cellular pActivity 7.38)
pal-pom: CDK4 (cellular pActivity 6.97); CDK6 (cellular pActivity 7.05)
BSJ-03-008: CDK4 (cellular pActivity 7.11); CDK6 (cellular pActivity 7.56)
BSJ-01-187: CDK4 (cellular pActivity 7.15); CDK6 (cellular pActivity 7.28)
AC-1-212: CDK4 (cellular pActivity 7.16); CDK6 (cellular pActivity 7.46)
PD141966: CDK4 (cellular pActivity 7.4); CDK6 (cellular pActivity 7.7)
ALV-07-082-03: CDK4 (cellular pActivity 7.58); CDK6 (cellular pActivity 8.09)
BSJ-01-184: CDK4 (cellular pActivity 8.06); CDK6 (cellular pActivity 7.9)
BSJ-01-158: CDK4 (cellular pActivity 8.08); CDK6 (cellular pActivity 7.88)
XY028-140: CDK4 (cellular pActivity 9.42); CDK6 (cellular pActivity 9.55)
PD224464: CDK4 (covalent); CDK6 (covalent)
PD224465: CDK4 (covalent); CDK6 (covalent)
PD224466: CDK4 (covalent); CDK6 (covalent)
PD224469: CDK4 (covalent); CDK6 (covalent)
PD224470: CDK4 (covalent); CDK6 (covalent)
PD224471: CDK4 (covalent); CDK6 (covalent)
PD224472: CDK4 (covalent); CDK6 (covalent)
PD224475: CDK4 (covalent); CDK6 (covalent)
GSK1030062A: CDK4 (inhibitor; biochemical pActivity 5.69); MAP2K2 (inhibitor; biochemical pActivity 5.76); PDGFRB (inhibitor; biochemical pActivity 5.68)
BSJ-03-123: CDK4 (inhibitor; biochemical pActivity 6.97); CRBN (cellular pActivity 5.66); CDK6 (degrader, inhibitor; biochemical pActivity 7.42; cellular pActivity 7.42)
BSJ-04-132: CDK4 (inhibitor; biochemical pActivity 7.3; cellular pActivity 7.3); CDK6 (inhibitor; biochemical pActivity 7.52)
CP-10: CDK4 (inhibitor; biochemical pActivity 7.52); CDK6 (inhibitor; biochemical pActivity 6.58)
PRT3645: CDK4 (inhibitor; biochemical pActivity 7.7); CDK6 (inhibitor; biochemical pActivity 7.7)
vustanaciclib: CDK4 (inhibitor; biochemical pActivity 8.0); CDK2 (inhibitor; biochemical pActivity 8.0); CDK6 (inhibitor; biochemical pActivity 8.0)
TIBREMCICLIB: CDK4 (inhibitor; biochemical pActivity 8.72); CDK6 (inhibitor; biochemical pActivity 7.66)
cimpuciclib: CDK4 (inhibitor; biochemical pActivity 9.31); CDK6 (inhibitor; biochemical pActivity 8.02)
PD232423: CDK5 (biochemical pActivity 4.19); CDK5R1 (biochemical pActivity 4.19); GSK3A (biochemical pActivity 7.41)
NSC63701: CDK5 (biochemical pActivity 5.25); CDK5R1 (biochemical pActivity 5.25)
PD189400: CDK5 (biochemical pActivity 5.36); NTRK1 (biochemical pActivity 8.1); SCN9A (biochemical pActivity 7.89)
PD179616: CDK5 (biochemical pActivity 5.52); CDK5R1 (biochemical pActivity 5.52)
PD180838: CDK5 (biochemical pActivity 5.85); CDK5R1 (biochemical pActivity 5.85)
BELLIDIFOLIN: CDK5 (biochemical pActivity 6.15); MAOA (biochemical pActivity 6.18)
